Organism: Canis lupus familiaris
Source: Gene Ontology annotations
Aspect: molecular function
Evidence codes: IEA electronic annotation

Genes annotated directly (1):
- FAHD1 (FAH domain containing oxaloacetate decarboxylase 1): enables, IEA

GO term: fumarylpyruvate hydrolase activity
Catalysis of the reaction: fumarylpyruvate + H2O = fumarate + pyruvate + H+.
Identifier: GO:0034545
Parent terms: is a hydrolase activity, acting on carbon-carbon bonds, in ketonic substances
